Organism: Saccharomyces cerevisiae S288C
Source: Alliance of Genome Resources disease annotations
Evidence codes: IEA electronic annotation

Associated genes (1):
- ELG1 (Elg1p): marker via orthology, IEA based on ATAD5 (Hsa)

Further genes annotated to more specific terms (6):
GIS1, RAD3, SNF5, SFH1, RPH1, COQ6

Disease: neurilemmoma
A neuroma that is characterized as a benign nerve sheath tumor that is composed of Schwann cells.
Identifier: DOID:3192
Synonyms: benign neurilemmoma; MPNST; neurilemmomas; neurilemmosarcoma; neurilemoma; neurinoma
Parent terms: is a cell type benign neoplasm; is a neuroma
Child terms with annotated genes: acoustic neuroma (3); schwannomatosis (3); peripheral nerve schwannoma (2)
